Transcription factor: MYC (MYC proto-oncogene, bHLH transcription factor)
Species: Homo sapiens
Database: ChEA3 tissue library, retina
Content: genes co-expressed with the factor in samples of this tissue

Co-expressed genes (300):
TEKTIP1, MFSD12, ZBTB45P2, PRPS2, TNFSF9, IGFL1P1, RHOG, LENG9, HMG20B, PPAN, IER5L, CDYL2, PTGES, LRFN4, C19orf33, RP1-169K13.3, CARD10, MCRIP2P1, CD70, NPY4R2, RP11-145E5.5, AP1M2, HOXC13, PRR25, NPY4R,
LY6K, MCAT, TSR1, RP11-810P12.1, HOXC10, TMEM238, MRM1, CPS1, P2RX5, DUSP9, PKP3, TMPRSS9, CIMAP1B, COLGALT1, MYO1E, PDCD6, CCN5, PRRG2, ERGIC1, SLC39A1, ARRDC2, RP11-470B22.1, OSBPL5, MISP, PDF,
PAGE1, PSCA, ANXA2R, FBXO46, GEMIN4, HOXA11, MAGEB2, ART1, AC087762.1, HOXA10, C11orf86, H2AC19, MYPN, MID1IP1, ALPP, CT83, ALPI, HOXA13, PRSS21, ALPG, EIF2S3, MRM3, AKAP8P1, RPS24P17, MRPS35P3,
KRT87P, HOXA10-HOXA9, HOXC11, PCSK9, S100P, MAGEA3, RP11-144G6.13, SAPCD2P3, STX10, MSLN, CTC-295J13.3, ZFHX3, MRPL36, MAGEB6, RAP2CP1, IFRD2, TLX3, RP3-406C18.1, FOXN1, BST2, KCNK15, GPATCH4, RP11-80H5.5, SLC12A3, FSTL3,
RP11-599B13.9, DYNC2I2, OGFR, SAC3D1, EPPK1, IMPA2, TPRA1, MAGEA6, POU2AF2, RP11-736N17.9, RP11-471M2.4, PLEKHF1, VTI1BP4, WDR4, CDSN, PNKDP1, KRT7, SPINK6, TPT1P12, PIM3, RP11-762N20.1, ASF1B, MAGEA9, CAPG, ALS2CL,
RRM1, HNRNPA1P33, GDA, IL18, TSSK5P, QPCTL, RP11-313M3.1, PRR23A, IGHV1OR15-4, RP11-361C13.1, CYSRT1, GMDS, BARHL1, AC006130.4, EIF1P4, AC092570.1, STUM, ZG16B, HRCT1, EPHB4, ID1, DNPH1, ESYT2, SLC25A24P1, PPAN-P2RY11,
RP13-672B3.5, CYB5B, TTLL12, SNRPCP5, CHAF1A, SSTR1, RP11-748H22.1, RP1-85D24.1, RP11-528A10.1, CHAD, MTND3P1, FOXL2, REXO4, RPL8, TRABD, CITED4, PON2, SNX18P2, TFRC, ACP4, ZNF622, RP13-766D20.1, PROCR, RPL18P13, CTD-3222D19.2,
GJB3, AC009133.22, MSLNL, RNF225, UBL4A, ASB9, MYZAP, SLC43A3, KRT8P47, TCFL5, PRAC2, LONRF3, FTSJ1, LRRC45, SPECC1, YAP1, RPL9P16, RP11-666O2.4, ATAD3A, CD24P2, HOXA6, H3C15, H3C14, CTD-2139B15.1, RP11-775A1.2,
C17orf67, NKX2-3, RP1-4G17.5, AVPI1, ASS1P1, CTC-429P9.4, SLC7A5P2, GUSB, RP11-460N20.3, FGL1, COL7A1, SSU72P6, NTMT1, CTU1, CEBPB, EXOSC5, H3C13, MRPS34, APEX2, FPGS, PLEKHH3, RGS19, SLX9, PRR34, UBA52P6,
GPRC5A, PACSIN3, H4C9, AGFG2, VMP1, ANXA8, CFD, GOLPH3, IRAK1, GRWD1, POLD1, SLC35G6, EPGN, RP11-712L6.8, AC016577.1, BCAT2, ITPA, SACK1H, PMPCA, PTMAP4, PSMA7, MET, ENPP7, LGALS9B, EIF3B,
RP4-756H11.4, DNMT3L, SMS, DAPK3, NSUN2, GATA2, RP1-142F18.2, CTB-75G16.1, PSMG1, S100A4, AL022578.1, KCNN4, TBC1D2, RP11-864G5.8, OXCT1, RNY4P13, SSU72L4, PRTN3, HSD17B1P1, ACSF2, PKN3, ZBTB7B, H2AC12, MCIDAS, HTATIP2,
TBC1D9B, H3C9P, CALHM3, TGIF1, KIF7, RHOD, NME2, PHLDB2, UFSP1, RP11-23J18.1, MRI1, MAGEB17, HSD3B7, MRPS24, HAUS7, MYBBP1A, CDC6, EPOP, EVPLL, PZP, CH507-9B2.2, GNB1L, PDXK, MTG2, RHOV
